Organism: Nakaseomyces glabratus CBS 138
Source: Gene Ontology annotations
Aspect: molecular function
Evidence codes: IEA electronic annotation

Genes annotated directly (1):
- CAGL0I05720g: enables, IEA

GO term: transmembrane protein transporter activity
Enables the transfer of a protein from one side of a membrane to the other.
Identifier: GO:0008320
Synonyms: protein transmembrane transporter activity
Parent terms: is a macromolecule transmembrane transporter activity; is a protein transporter activity
